Disease: estrogen receptor-positive breast cancer
Species: Xenopus tropicalis
Database: Alliance of Genome Resources disease annotations
Description: A hormone receptor-positive breast cancer that is characterized by the presence of estrogen receptors.
Identifier: DOID:0060075
Parent terms: is a hormone receptor-positive breast cancer
Evidence codes: IEA electronic annotation

Associated genes (8):
- adam28 (ADAM metallopeptidase domain 28, gene 1): implicated via orthology, IEA based on ADAM28 (Hsa)
- adam28.2 (ADAM metallopeptidase domain 28, gene 2): implicated via orthology, IEA based on ADAM28 (Hsa)
- adam28.3 (ADAM metallopeptidase domain 28, gene 3): implicated via orthology, IEA based on ADAM28 (Hsa)
- adam28.4 (ADAM metallopeptidase domain 28, gene 4): implicated via orthology, IEA based on ADAM28 (Hsa)
- carm1 (coactivator associated arginine methyltransferase 1): marker via orthology, IEA based on CARM1 (Hsa)
- LOC105946911 (zinc metalloproteinase-disintegrin-like bothrojarin-1): implicated via orthology, IEA based on ADAM28 (Hsa)
- LOC116409544 (zinc metalloproteinase-disintegrin-like bothrojarin-1): implicated via orthology, IEA based on ADAM28 (Hsa)
- pik3ca (phosphatidylinositol-4,5-bisphosphate 3-kinase catalytic subunit alpha): implicated via orthology, IEA based on PIK3CA (Hsa)
